# DLG4

Organism: Homo sapiens
Source: miEAA, NPInter mature

microRNAs (12):
hsa-miR-663b, hsa-miR-30c-1-3p, hsa-miR-147a, hsa-miR-1-3p, hsa-miR-1291, hsa-miR-30c-2-3p, hsa-miR-1275, hsa-miR-149-3p, hsa-miR-613, hsa-miR-1299, hsa-miR-206, hsa-miR-324-3p
